Organism: Homo sapiens
Source: ChEA3 tissue library, endocrine glands
Content: genes co-expressed with the factor in samples of this tissue

Co-expressed genes (300):
RHOXF1, GPR84, LGALS9B, RP11-466C23.5, RPL7L1P9, RP11-501C14.7, RBMXL2, MTND6P7, GLULP3, FGL1, SYF2P2, RP11-439E19.6, HPGDS, HESX1, PRSS46P, SIGLEC29P, ZNF479, CD200R1, RP1-121G13.3, WDR45BP1, UBE2V2P2, KRTAP4-11, WBP1LP7, PRELID3BP3, MIA-RAB4B,
CD200R1L, RP11-136I14.3, SPIC, AC015688.3, RP11-364P2.2, BANF1P4, EBI3, AC069154.4, TMIGD3, CTD-2370N5.3, FCGR3A, RP11-82O19.2, HSPE1P27, GABRA6, RP11-1195F20.7, MTND1P11, PIP5K1P2, RP11-139K1.2, AC005017.2, RP4-595K12.2, PROZ, DCLRE1CP1, HK3, TKTL1, PWP2,
SEPTIN7P5, HMGB3P23, CXCR2P1, GPBAR1, GNGT2, CTD-2311A18.1, HNMT, ZRSR2P1, PPATP1, RP11-814E24.3, SIGLEC14, RPL31P12, RP11-40B20.1, SIGLEC9, ADGRE4P, RPL35P6, RARS1P1, FEZ1, OR2T2, AL031601.4, RP4-717M23.2, RP11-534I8.1, RP11-545M17.3, GSTP1P1, OR10AE1P,
RP5-1009N12.1, CTD-2139B15.1, RP3-497J21.1, MTCO1P17, P2RY10BP, SNX19P1, RP11-467H10.1, C22orf42, AC074141.1, FOLR2, CT45A7, OR2AF1P, DOK2, COX7CP1, NPM1P17, DUTP8, GLRA2, ZDHHC11, RP11-444J21.2, RPSAP2, IRF8, CTD-2537I9.19, ODF1, SIGLEC12, NTAN1P2,
KRTAP4-7, HNRNPA1P31, RPSAP60, HNRNPA3P4, SUPT20HL2, RP11-458I7.1, TASL, RP11-157J24.1, UBE2Q2P6, ARHGAP25, KRT8P41, VN1R71P, AC002056.3, PP2D1, RP11-1319K7.1, RP11-195E2.2, CEBPE, AVP, APBB1IP, RPL21P44, RPL7P16, CMKLR1, RP11-274B18.3, OXT, NUDT16L2P,
RUBCNL, ITIH6, GAGE12E, RPL36AP10, CIR1P2, RP11-175P19.2, RTP1, GIMAP1, CEACAM4, ABCA11P, RNFT1P3, CRYBB1, TMEM14DP, NRBF2P3, PHB1P19, DAB2, SNRPCP4, SNHG28, KRT18P26, RNASE1, ST6GALNAC4P1, HPRT1, KRT8P48, RAB40AL, VDAC1P10,
RP1-152L7.9, DSTNP4, C1QL3, TMF1P1, CTSL3P, RP1-276J11.3, OR4B2P, AC104306.4, RP11-643N23.1, OR5K2, NACAP6, OR5M11, RP11-415D17.1, OR10AA1P, OR52S1P, AC083863.5, LILRA2, RP11-1315F8.2, RP4-630J13.1, CCSAP, TBX19, CT45A10, RP11-1081L13.3, CTD-2335O3.2, OR6C6,
AC135999.2, JKAMPP1, HAUS1P3, ARL2BPP4, RP11-107P7.6, CYP2A6, HSF2BP, CTB-25J19.1, RP11-547L9.1, APOBR, CDCA4P2, RP3-419C19.2, MTND2P20, JAML, PSMA3P1, RP11-215D10.1, SLC15A5, MROH9, RAP2B, LAGE3P1, C1orf162, LINC00265-2P, ZNF679, RBM22P13, CYP2T1P,
OR10W1, RAB1A, RP11-507K13.4, TCAIM, HAVCR2, LILRB2, CEACAM21, DNAJA1P4, PHB1P7, PRTFDC1, RP11-642D6.1, MTND4P21, CTA-246H3.11, DEF6, AP000705.8, WI2-89927D4.1, LIPT1P1, RPS12P2, CTD-2014B16.1, RP11-759A9.2, PRPS1L1, ITSN1, GAB3, OFCC1, RPL35AP3,
AC006028.11, NECAP2, GAPDHP36, IGSF21, NPL, RP11-1217F2.22, FANCL, AC092568.1, IKBKE, GPR34, FABP5P3, RP11-392A14.9, RP11-81M19.1, RP11-754I20.3, OASL, CD5L, CH17-13I23.1, CTD-2313J17.3, RP11-312A15.3, NPM1P13, MMD, CARD17P, RNF212B, HRH2, NME9,
WASF4P, RP11-139E19.2, KCNE1, HMOX1, CH507-9B2.1, B3GNT8, TMSB4XP2, PRSS41, RNF130, CARD9, RP11-166J5.1, SH3GL1P3, CD300A, MTND5P15, KRT8P25, SDAD1P2, CARD6, MAPK6P4, POU3F2, KRT18P3, GTF2H2C_2, HACL1, CREG1, CTBS, AC104131.1,
SEC24C, MRPL9P1, NPM1P36, NCK1, HMGB1P3, GPN3P1, HOXA1, SRD5A3P1, MESP2, GAB4, RP11-1348G14.7, SLC35B3, PGGT1BP1, NRROS, ELMO2, TAS2R31, RPL7P45, ZCCHC8, RP11-188C12.2, VNN1, ATP6V1G1P7, TBC1D3H, CCL24, PLCB2, RP11-410L14.1

Transcription factor: ETV7 (ETS variant transcription factor 7)
